Organism: Homo sapiens
Source: Harmonizome dataset PFOCR Pathway Figure Associations 2024
Set type: pathway
Association: protein-pathway associations extracted from figures in published literature
Measurement: association by literature curation

Genes (12):
- AR (androgen receptor)
- ATM (ATM serine/threonine kinase)
- ATR (ATR checkpoint kinase)
- BARD1 (BRCA1 associated RING domain 1)
- BRCA1 (BRCA1 DNA repair associated)
- BRD4 (bromodomain containing 4)
- CHEK1 (checkpoint kinase 1)
- CYP17A1 (cytochrome P450 family 17 subfamily A member 1)
- FANCD2 (FA complementation group D2)
- PALB2 (partner and localizer of BRCA2)
- SSB (small RNA binding exonuclease protection factor La)
- USP1 (ubiquitin specific peptidase 1)

Gene set: PMC11083429__F1
When a DNA single-strand break (SSB) happens, poly (ADP-ribose) polymerase (PARP) guides SSB repair through NAD+poly(ADP-ribosyl)ation (PARylation) of histones and chromatin remodeling enzymes (Pathway Figure Optical Character Recognition, )
Study: PMC11083429
Link: https://pfocr.wikipathways.org/figures/PMC11083429__F1.html
